# positive regulation of protein import into nucleus

Organism: Rattus norvegicus
Source: Gene Ontology annotations
Aspect: biological process
Evidence codes: IDA direct assay; IEA electronic annotation; IMP mutant phenotype; ISO sequence orthology; ISS sequence or structural similarity

Any process that activates or increases the frequency, rate or extent of movement of proteins from the cytoplasm into the nucleus.

Genes annotated directly (17):
- Hsp90aa1 (heat shock protein 90 alpha family class A member 1): involved in, IMP PMID:20980790; IEA
- Akap5 (A-kinase anchoring protein 5): involved in, IMP PMID:17640527
- Ptpn5 (protein tyrosine phosphatase, non-receptor type 5): involved in, IMP PMID:12483215
- Cdk1 (cyclin-dependent kinase 1): involved in, IMP PMID:18356527
- Tnfrsf1a (TNF receptor superfamily member 1A): involved in, IMP PMID:20967881
- Nutf2 (nuclear transport factor 2): involved in, IMP PMID:9368653
- Jak2 (Janus kinase 2): involved in, IMP PMID:15530849
- Gper1 (G protein-coupled estrogen receptor 1): involved in, IMP PMID:24262995
- Ptgs2 (prostaglandin-endoperoxide synthase 2): involved in, IMP PMID:20472710
- Tgfb1 (transforming growth factor, beta 1): involved in, ISS; IEA; ISO
- Prkcq (protein kinase C, theta): involved in, IMP PMID:12697665
- Rbm22 (RNA binding motif protein 22): involved in, ISS; IEA; ISO
- Trim28 (tripartite motif-containing 28): involved in, ISS; IEA; ISO
- Il6 (interleukin 6): involved in, IDA PMID:12015387
- Brca1 (BRCA1, DNA repair associated): involved in, IMP PMID:19074549
- Mapk1 (mitogen activated protein kinase 1): involved in, IMP PMID:19524539
- Hsp90ab1 (heat shock protein 90 alpha family class B member 1): involved in, IMP PMID:20980790; IEA

Genes annotated directly: involved in, ISO (13):
Akt1, Bag3, Ep300, Hyal2, Ipo5, Jup, Mavs, Prkcd, Ptpn22, Ran, Ubr5, Xbp1, Zic1

Genes annotated directly: involved in, IEA; ISO (12):
- Dmap1 (DNA methyltransferase 1-associated protein 1)
- Ect2 (epithelial cell transforming 2)
- Tardbp (TAR DNA binding protein)
- Zpr1 (ZPR1 zinc finger)
- Flna (filamin A)
- Hcls1 (hematopoietic cell specific Lyn substrate 1)
- Lep (leptin)
- Zc3h12a (zinc finger CCCH type containing 12A)
- Efcab7 (EF-hand calcium binding domain 7)
- Fam170a (family with sequence similarity 170, member A)
- Prkd1 (protein kinase D1)
- Cdh1 (cadherin 1)

Genes annotated directly: involved in, ISS; ISO (5):
- Chp2 (calcineurin-like EF hand protein 2)
- Hdac3 (histone deacetylase 3)
- Pik3r1 (phosphoinositide-3-kinase regulatory subunit 1)
- Pik3r2 (phosphoinositide-3-kinase regulatory subunit 2)
- Tpr (translocated promoter region, nuclear basket protein)

Genes annotated directly: acts upstream of or within, ISO (6):
- Gli3 (GLI family zinc finger 3)
- Mapk14 (mitogen activated protein kinase 14)
- Shh (sonic hedgehog signaling molecule)
- Smo (smoothened, frizzled class receptor)
- Tek (TEK receptor tyrosine kinase)
- Uaca (uveal autoantigen with coiled-coil domains and ankyrin repeats)

Identifier: GO:0042307
Synonyms: positive regulation of protein import into cell nucleus; positive regulation of protein transport from cytoplasm to nucleus; positive regulation of protein-nucleus import; up regulation of protein import into nucleus; up-regulation of protein import into nucleus; upregulation of protein import into nucleus
Parent terms: is a regulation of protein import into nucleus; is a positive regulation of nucleocytoplasmic transport; is a positive regulation of intracellular protein transport; is a positive regulation of protein localization to nucleus
Regulates: positively regulates protein import into nucleus
